Organism: Homo sapiens
Source: miEAA, GO Annotations indirect mature

microRNAs (258):
hsa-miR-183-3p, hsa-miR-29a-3p, hsa-miR-23a-3p, hsa-miR-520h, hsa-miR-548ae-3p, hsa-miR-4436a, hsa-miR-4485-5p, hsa-miR-4284, hsa-miR-877-3p, hsa-miR-4778-3p, hsa-let-7g-5p, hsa-miR-302d-3p, hsa-miR-130a-5p, hsa-miR-1228-3p, hsa-miR-595, hsa-miR-4797-5p, hsa-miR-4325, hsa-miR-374c-3p, hsa-miR-17-5p, hsa-miR-526b-3p, hsa-miR-302c-3p, hsa-let-7f-1-3p, hsa-miR-218-5p, hsa-miR-6821-3p, hsa-miR-302b-3p,
hsa-miR-4679, hsa-miR-329-3p, hsa-miR-302b-5p, hsa-miR-4731-5p, hsa-miR-4691-5p, hsa-miR-4757-5p, hsa-miR-8084, hsa-miR-6753-5p, hsa-miR-4707-3p, hsa-miR-5193, hsa-miR-146a-5p, hsa-miR-186-3p, hsa-miR-642b-3p, hsa-miR-296-5p, hsa-miR-3928-5p, hsa-miR-302e, hsa-miR-4324, hsa-miR-193b-3p, hsa-miR-4673, hsa-miR-4796-3p, hsa-miR-125b-5p, hsa-miR-4509, hsa-miR-6869-5p, hsa-miR-6891-3p, hsa-miR-4789-5p,
hsa-miR-548aj-3p, hsa-let-7e-5p, hsa-miR-5000-3p, hsa-miR-4424, hsa-miR-6806-3p, hsa-miR-648, hsa-miR-153-5p, hsa-miR-4727-3p, hsa-miR-1307-3p, hsa-miR-148b-3p, hsa-miR-3941, hsa-miR-23b-3p, hsa-miR-205-5p, hsa-miR-4487, hsa-miR-106a-5p, hsa-miR-4766-3p, hsa-miR-548n, hsa-miR-127-5p, hsa-miR-223-5p, hsa-miR-106b-5p, hsa-miR-1237-3p, hsa-miR-652-3p, hsa-miR-3680-3p, hsa-miR-3622a-3p, hsa-miR-153-3p,
hsa-miR-6807-5p, hsa-miR-146b-5p, hsa-miR-4668-5p, hsa-miR-548u, hsa-miR-507, hsa-miR-3174, hsa-miR-200a-3p, hsa-miR-520a-3p, hsa-miR-6833-3p, hsa-miR-191-3p, hsa-miR-3677-5p, hsa-miR-3919, hsa-miR-548ah-5p, hsa-miR-1913, hsa-miR-1911-3p, hsa-miR-193a-3p, hsa-miR-6878-3p, hsa-miR-452-3p, hsa-miR-34a-5p, hsa-let-7g-3p, hsa-miR-1277-5p, hsa-miR-3613-3p, hsa-miR-582-5p, hsa-miR-4638-5p, hsa-miR-520d-3p,
hsa-miR-6894-3p, hsa-miR-98-5p, hsa-miR-20b-5p, hsa-miR-548f-3p, hsa-miR-23c, hsa-miR-302d-5p, hsa-miR-374a-5p, hsa-miR-6515-3p, hsa-miR-196a-5p, hsa-miR-100-5p, hsa-miR-150-5p, hsa-miR-3123, hsa-miR-3924, hsa-miR-4252, hsa-miR-5089-5p, hsa-miR-381-3p, hsa-miR-4701-5p, hsa-miR-181b-5p, hsa-miR-3119, hsa-miR-6870-3p, hsa-miR-1179, hsa-miR-4724-5p, hsa-miR-548az-3p, hsa-miR-891b, hsa-miR-6809-5p,
hsa-miR-6778-3p, hsa-miR-4793-5p, hsa-miR-373-3p, hsa-miR-6881-3p, hsa-miR-557, hsa-miR-106a-3p, hsa-miR-3609, hsa-miR-93-5p, hsa-miR-1200, hsa-miR-24-3p, hsa-miR-548av-3p, hsa-miR-320a-3p, hsa-miR-548ah-3p, hsa-miR-20a-5p, hsa-miR-21-5p, hsa-miR-548x-3p, hsa-miR-1304-3p, hsa-miR-5196-3p, hsa-miR-1281, hsa-miR-219a-1-3p, hsa-miR-548aq-3p, hsa-miR-660-3p, hsa-let-7b-3p, hsa-miR-4744, hsa-miR-362-3p,
hsa-miR-4452, hsa-miR-6792-3p, hsa-miR-98-3p, hsa-miR-7161-5p, hsa-miR-548c-3p, hsa-miR-450b-5p, hsa-miR-4733-3p, hsa-miR-148a-3p, hsa-miR-548a-3p, hsa-miR-187-5p, hsa-miR-520g-3p, hsa-miR-4722-3p, hsa-miR-4275, hsa-miR-132-5p, hsa-miR-548az-5p, hsa-let-7a-3p, hsa-miR-4699-3p, hsa-miR-122-3p, hsa-miR-92a-3p, hsa-miR-6890-3p, hsa-miR-324-3p, hsa-miR-1976, hsa-miR-642a-3p, hsa-miR-588, hsa-miR-6790-3p,
hsa-miR-520b-3p, hsa-miR-512-3p, hsa-miR-4682, hsa-miR-548t-5p, hsa-miR-181d-5p, hsa-miR-6747-3p, hsa-miR-603, hsa-miR-6809-3p, hsa-miR-1204, hsa-miR-558, hsa-miR-22-3p, hsa-miR-548e-3p, hsa-miR-5589-5p, hsa-miR-142-3p, hsa-miR-571, hsa-miR-4793-3p, hsa-miR-6072, hsa-miR-141-5p, hsa-miR-1183, hsa-miR-29b-3p, hsa-miR-4668-3p, hsa-miR-8485, hsa-miR-4684-5p, hsa-miR-6741-3p, hsa-miR-548am-3p,
hsa-miR-212-5p, hsa-miR-139-5p, hsa-miR-135a-5p, hsa-miR-619-5p, hsa-miR-5580-3p, hsa-miR-190a-3p, hsa-miR-6514-3p, hsa-miR-520e-3p, hsa-miR-328-3p, hsa-miR-18a-3p, hsa-miR-5011-5p, hsa-miR-20a-3p, hsa-miR-300, hsa-miR-548j-3p, hsa-miR-519d-3p, hsa-miR-6744-3p, hsa-miR-1468-3p, hsa-miR-6791-3p, hsa-miR-511-3p, hsa-miR-4433b-3p, hsa-miR-6727-3p, hsa-miR-181a-5p, hsa-miR-670-3p, hsa-miR-548p, hsa-let-7a-2-3p,
hsa-miR-520c-3p, hsa-miR-1247-3p, hsa-let-7b-5p, hsa-miR-4768-5p, hsa-miR-4460, hsa-miR-3177-5p, hsa-miR-372-3p, hsa-miR-26b-5p, hsa-miR-6749-3p, hsa-miR-6868-3p, hsa-miR-129-5p, hsa-miR-135b-5p, hsa-miR-4645-5p, hsa-miR-4798-5p, hsa-miR-6506-5p, hsa-miR-3160-3p, hsa-miR-548l, hsa-miR-33a-5p, hsa-miR-302a-3p, hsa-miR-4742-5p, hsa-miR-187-3p, hsa-miR-1236-3p, hsa-miR-1248, hsa-miR-302f, hsa-miR-3152-3p,
hsa-miR-4772-3p, hsa-miR-548ar-3p, hsa-miR-6829-3p, hsa-miR-6798-5p, hsa-miR-3622b-3p, hsa-miR-544b, hsa-miR-5692a, hsa-miR-4328

microRNA set: RAGE receptor binding (GO:0050786)
